Gene set: Human betaherpesvirus 5 envelope glycoprotein UL33 (gene: UL33)
Species: Homo sapiens
Database: Enrichr library Virus-Host PPI P-HIPSTer 2020
Set type: human proteins that interact, or are predicted to interact, with a virus or viral protein
Resource: http://phipster.org/

Genes (44):
- ADRB2 (adrenoceptor beta 2)
- APP (amyloid beta precursor protein)
- ATM (ATM serine/threonine kinase)
- BAG3 (BAG cochaperone 3)
- BRCA1 (BRCA1 DNA repair associated)
- CASK (calcium/calmodulin dependent serine protein kinase)
- CCR5 (C-C motif chemokine receptor 5)
- CD8A (CD8 subunit alpha)
- CTNNB1 (catenin beta 1)
- CUL3 (cullin 3)
- EP300 (EP300 lysine acetyltransferase)
- ESR1 (estrogen receptor 1)
- EZR (ezrin)
- GRB2 (growth factor receptor bound protein 2)
- HGS (hepatocyte growth factor-regulated tyrosine kinase substrate)
- HSPA4 (heat shock protein family A (Hsp70) member 4)
- OR13C3 (olfactory receptor family 13 subfamily C member 3)
- OR1E1 (olfactory receptor family 1 subfamily E member 1)
- OR1F12P (olfactory receptor family 1 subfamily F member 12, pseudogene)
- OR1S2 (olfactory receptor family 1 subfamily S member 2)
- OR2AG2 (olfactory receptor family 2 subfamily AG member 2)
- OR2L2 (olfactory receptor family 2 subfamily L member 2)
- OR4Q3 (olfactory receptor family 4 subfamily Q member 3)
- OR51T1 (olfactory receptor family 51 subfamily T member 1)
- OR5AP2 (olfactory receptor family 5 subfamily AP member 2)
- OR5AR1 (olfactory receptor family 5 subfamily AR member 1)
- OR6C3 (olfactory receptor family 6 subfamily C member 3)
- OR7C2 (olfactory receptor family 7 subfamily C member 2)
- PIK3R1 (phosphoinositide-3-kinase regulatory subunit 1)
- PLS3 (plastin 3)
- PSMD1 (proteasome 26S subunit, non-ATPase 1)
- SFN (stratifin)
- SRC (SRC proto-oncogene, non-receptor tyrosine kinase)
- STAT1 (signal transducer and activator of transcription 1)
- STAT3 (signal transducer and activator of transcription 3)
- UBC (ubiquitin C)
- UBD (ubiquitin like modifier D)
- VARS1 (valyl-tRNA synthetase 1)
- YWHAB (tyrosine 3-monooxygenase/tryptophan 5-monooxygenase activation protein beta)
- YWHAE (tyrosine 3-monooxygenase/tryptophan 5-monooxygenase activation protein epsilon)
- YWHAG (tyrosine 3-monooxygenase/tryptophan 5-monooxygenase activation protein gamma)
- YWHAH (tyrosine 3-monooxygenase/tryptophan 5-monooxygenase activation protein eta)
- YWHAQ (tyrosine 3-monooxygenase/tryptophan 5-monooxygenase activation protein theta)
- YWHAZ (tyrosine 3-monooxygenase/tryptophan 5-monooxygenase activation protein zeta)
